GO term: microtubule anchoring at centrosome
Species: Sus scrofa
Database: Gene Ontology annotations
Description: Any process in which a microtubule is maintained in a specific location in a cell by attachment to a centrosome.
Identifier: GO:0034454
Parent terms: is a microtubule anchoring at microtubule organizing center
Aspect: biological process
Evidence codes: IBA biological aspect of ancestor; IEA electronic annotation

Genes annotated directly (8):
- CCDC120 (coiled-coil domain containing 120): involved in, IEA
- CCDC68 (coiled-coil domain containing 68): involved in, IBA; IEA
- CEP19 (centrosomal protein 19): involved in, IBA; IEA
- DCTN1 (dynactin subunit 1): involved in, IEA
- MAP1S (microtubule associated protein 1S): involved in, IEA
- NIN (ninein): involved in, IBA; IEA
- NINL (ninein like): involved in, IBA
- PCM1 (pericentriolar material 1): involved in, IEA; IBA
